Disease: inflammatory bowel disease 14
Species: Mus musculus
Database: Alliance of Genome Resources disease annotations
Description: An inflammatory bowel disease that has material basis in variation in the IRF5 gene on chromosome 7q32.
Identifier: DOID:0110895
Synonyms: IBD14
Parent terms: is a monogenic disease; is a inflammatory bowel disease
Evidence codes: IEA electronic annotation

Associated genes (1):
- Irf5 (interferon regulatory factor 5): implicated via orthology, IEA based on IRF5 (Hsa)
